Set: 18508997-Table2b
Species: Homo sapiens
Database: Harmonizome dataset GeneSigDB Published Gene Signatures
Study: PMID:18508997
Link: http://genesigdb.org/genesigdb/signaturedetail.jsp?signatureId=18508997-Table2b
Set type: PubMedID
Association: gene-PubMedID associations by PubMedID of publication reporting gene signature
Measurement: association by data aggregation

Genes (17):
ABCA5, BMI1, C1QC, CAB39, CERT1, DYRK2, EXOC1, GALNT13, GSPT1, INTS12, OSBPL8, PIP5K1B, RUNX3, SLC11A2, SLC27A1, SLCO3A1, SNAPC3
